Organism: Mus musculus
Source: Alliance of Genome Resources disease annotations
Evidence codes: IEA electronic annotation

Associated genes (1):
- Usp48 (ubiquitin specific peptidase 48): implicated via orthology, IEA based on USP48 (Hsa)

Disease: autosomal dominant nonsyndromic deafness 85
An autosomal dominant nonsyndromic deafness that has material basis in heterozygous mutation in the USP48 gene on chromosome 1p36.
Identifier: DOID:0070605
Synonyms: Deafness, autosomal dominant 85; DFNA85; HEARING LOSS, AUTOSOMAL DOMINANT 85
Parent terms: is a autosomal dominant nonsyndromic deafness
